# EWSAT1 (Ewing sarcoma associated transcript 1)

Organism: Homo sapiens
Source: LncTarD

Positively regulated targets (6):
- CCND1 (cyclin D1): Nasopharynx carcinoma, ceRNA(miR-326-5p;miR-330-5p), cell growth(+); PMID 27816050
- MEG3 (maternally expressed 3): Osteosarcoma, cell growth(+);cell metastasis(+); PMID 27860482
- SNAI2 (snail family transcriptional repressor 2): Colorectal cancer, histone modification, cell proliferation(+);cell invasion(+);epithelial to mesenchymal transition(+); PMID 30402843
- CPEB4 (cytoplasmic polyadenylation element binding protein 4): Cervical cancer, ceRNA(miR-330-5p), cell proliferation(+);cell invasion(+);cell migration(+); PMID 32556917
- SNAI1 (snail family transcriptional repressor 1): Colorectal cancer, histone modification, cell proliferation(+);cell invasion(+);epithelial to mesenchymal transition(+); PMID 30402843
- N-cadherin: Colorectal cancer, histone modification, cell proliferation(+);cell invasion(+);epithelial to mesenchymal transition(+); PMID 30402843

Negatively regulated targets (1):
- E-cadherin: Colorectal cancer, histone modification, cell proliferation(+);cell invasion(+);epithelial to mesenchymal transition(+); PMID 30402843
